# molecular sensor activity

Organism: Macaca mulatta
Source: Gene Ontology annotations
Aspect: molecular function
Evidence codes: IBA biological aspect of ancestor; IEA electronic annotation; ISS sequence or structural similarity

Binding to a molecule and eliciting a change in the protein's activity in response to the intracellular level of that molecule.

Genes annotated directly (5):
- NLRP3 (NLR family pyrin domain containing 3): enables, IEA; ISS
- PYROXD1 (pyridine nucleotide-disulphide oxidoreductase domain 1): enables, IEA
- GMPPA (GDP-mannose pyrophosphorylase A): enables, IEA
- ADCY10 (adenylate cyclase 10): enables, IBA; IEA
- LOC719662 (adenylate cyclase type 10): enables, IBA

Further genes annotated to more specific terms (67):
ARFIP1, ARFIP2, AUNIP, DCTN1, EFCAB9, EFHB, EFHD1, EFHD2, EGLN2, ERCC6, GCKR, GCN1, GLTP, HDAC6, ICA1, ICA1L, MICU1, MICU2, MICU3, MLH1, MLH3, MSH2, MSH3, MSH4, MSH5,
MSH6, NDUFS2, OSBPL1A, PARK7, PELO, PICK1, PKD2L1, PMS1, PMS2, RAB7A, RAD23B, RAD51, RAD51B, RAD51C, RAD51D, SAMTOR, SAR1A, SAR1B, SIRT6, SLC38A9, SLC39A4, SYT1, SYT10, SYT11, SYT12,
SYT13, SYT15, SYT17, SYT2, SYT3, SYT4, SYT5, SYT6, SYT7, SYT8, SYT9, TMEM63B, TMEM63C, TRPV4, XPC, XRCC2, XRCC3

Identifier: GO:0140299
Synonyms: small molecular sensor activity; small molecule sensing activity
Parent terms: is a molecular function regulator activity
Child terms with annotated genes: osmosensor activity (4); oxygen sensor activity (3); lipid sensor activity (5); membrane curvature sensor activity (5); DNA damage sensor activity (20); metal ion sensor activity (23); amino acid sensor activity (4); glucose sensor activity (1); stalled ribosome sensor activity (2)
